# RNA destabilization

Organism: Homo sapiens
Source: miEAA, miRPathDB GO Biological process mature

microRNAs (5):
- hsa-miR-144-5p
- hsa-miR-135a-5p
- hsa-miR-27a-3p
- hsa-miR-1277-5p
- hsa-miR-651-3p
